chenodeoxycholic acid binding
Bos taurus, Gene Ontology annotations

Binding to chenodeoxycholic acid.

Identifier: GO:1902122
Synonyms: CDCA binding
Parent terms: is a steroid binding; is a bile acid binding
Aspect: molecular function
Evidence codes: IEA electronic annotation

Genes annotated directly (1):
- NR1H4 (nuclear receptor subfamily 1 group H member 4): enables, IEA
